gp1bb
Homo sapiens, Harmonizome dataset GeneRIF Biological Term Annotations

glycoprotein Ib (platelet), beta polypeptide. Platelet glycoprotein Ib (GPIb) is a heterodimeric transmembrane protein consisting of a disulfide-linked 140 kD alpha chain and 22 kD beta chain. It is part of the GPIb-V-IX system that constitutes the receptor for von Willebrand factor (VWF), and mediates platelet adhesion in the arterial circulation. GPIb alpha chain provides the VWF binding site, and GPIb beta contributes to surface expression of the receptor and participates in transmembrane signaling through phosphorylation of its intracellular domain. Mutations in the GPIb beta subunit have been associated with Bernard-Soulier syndrome, velocardiofacial syndrome and giant platelet disorder. The 206 amino acid precursor of GPIb beta is synthesized from a 1.0 kb mRNA expressed in plateletes and megakaryocytes. A 411 amino acid protein arising from a longer, unspliced transcript in endothelial cells has been described; however, the authenticity of this product has been questioned. Yet another less abundant GPIb beta mRNA species of 3.5 kb, expressed in nonhematopoietic tissues such as endothelium, brain and heart, was shown to result from inefficient usage of a non-consensus polyA signal in the neighboring upstream gene (SEPT5, septin 5). In the absence of polyadenylation from its own imperfect site, the SEPT5 gene produces read-through transcripts that use the consensus polyA signal of this gene. [provided by RefSeq, Dec 2010] (NCBI Entrez Gene Database, 2812)

Set type: biological term
Association: gene-biological term associations from literature-supported statements describing functions of genes
Measurement: association by literature curation

Genes (3):
GP9, GP1BB, GP1BA
